positive regulation of cellular component organization
Mus musculus, miEAA, miRPathDB GO Biological process mature

microRNAs (3):
mmu-miR-1948-3p, mmu-miR-27a-5p, mmu-miR-2861
